Organism: Rattus norvegicus
Source: miEAA, Cellular miRNAome Highly expressed mature

microRNAs (11):
rno-let-7b-5p rno-miR-150-5p rno-miR-142-5p rno-miR-21-5p rno-let-7g-5p rno-miR-16-5p rno-let-7i-5p rno-let-7c-5p rno-miR-26b-5p rno-let-7f-5p rno-miR-155-5p

microRNA set: Highly expressed in CD27 IgA cell
